# Parkinson's disease

Organism: Rattus norvegicus
Source: Alliance of Genome Resources disease annotations
Evidence codes: IDA direct assay; IEA electronic annotation; IEP expression pattern; IMP mutant phenotype

A synucleinopathy that has material basis in degeneration of the central nervous system that often impairs motor skills, speech, and other functions.

Associated genes (323):
- Mir132: marker via orthology, IEA based on MIR132 (Hsa)
- Mir34c: marker via orthology, IEA based on MIR34C (Hsa)
- Hgs: implicated via orthology, IEA based on VPS27 (Sce)
- Vdr: implicated via orthology, IEA based on VDR (Hsa)
- Htra1: implicated via orthology, IEA based on HtrA2 (Dme)
- Mxi1: implicated via orthology, IEA based on mdl-1 (Cel)
- mt-Nd2: implicated via orthology, IEA based on MT-ND2 (Hsa)
- Mul1: implicated via orthology, IEA based on Mul1 (Dme)
- Fdxr: implicated via orthology, IEA based on ARH1 (Sce)
- Gdf5 (growth differentiation factor 5): marker, IEP PMID:24373993 | implicated via orthology, IEA based on GDF5 (Hsa)
- Nos1: marker via orthology, IEA based on NOS1 (Hsa)
- Grk5: implicated via orthology, IEA based on GRK5 (Hsa) | marker, IEP PMID:17996024
- Penk: marker, IEP PMID:11501038
- Pak4: implicated via orthology, IEA based on mbt (Dme)
- Igf2: marker via orthology, IEA based on IGF2 (Hsa)
- Gba1: implicated via orthology, IEA based on GBA1 (Hsa), Gba1a (Dme), Gba1b (Dme); IEA based on GBA1 (Hsa)
- Ndufa13: marker via orthology, IEA based on NDUFA13 (Hsa)
- Prkaa2: implicated via orthology, IEA based on AMPKα (Dme)
- Gstp1: implicated via orthology, IEA based on GSTP1 (Hsa)
- Hrh2: implicated via orthology, IEA based on tyra-3 (Cel)
- Gpr37: implicated via orthology, IEA based on GPR37 (Hsa)
- Rtcb: implicated via orthology, IEA based on rtcb-1 (Cel)
- Dnm1l: implicated via orthology, IEA based on drp-1 (Cel)
- Ndufb8: marker via orthology, IEA based on NDUFB8 (Hsa)
- Mapk10: implicated via orthology, IEA based on bsk (Dme)
- Ptgis: implicated via orthology, IEA based on PTGIS (Hsa)
- Chchd10: implicated via orthology, IEA based on Chchd2 (Dme)
- Ephx2: implicated via orthology, IEA based on EPHX2 (Hsa)
- LOC102551255: implicated via orthology, IEA based on tsp-17 (Cel)
- Slc17a7: implicated via orthology, IEA based on VGlut1 (Dme)
- Ptprn2: implicated via orthology, IEA based on ida-1 (Cel)
- Htra3: implicated via orthology, IEA based on HtrA2 (Dme)
- Fbxo7: implicated via orthology, IEA based on FBXO7 (Hsa)
- Grk2: marker, IEP PMID:17996024
- Vps35: implicated via orthology, IEA based on VPS35 (Hsa), VPS35 (Sce), Vps35 (Dme), Vps35 (Mmu)
- Oprl1: implicated via orthology, IEA based on npr-24 (Cel)
- Gstm2: implicated via orthology, IEA based on GSTM1 (Hsa)
- Hcn3: marker, IEP PMID:19320057
- Cyp1a1: implicated via orthology, IEA based on CYP1A1 (Hsa)
- Map2k6: implicated via orthology, IEA based on sek-1 (Cel)
- Sirt1 (sirtuin 1): implicated via orthology, IEA based on SIR2 (Sce)
- Ptn: implicated, IDA PMID:19615368
- Cast: marker via orthology, IEA based on CAST (Hsa)
- Hbb-b1: marker via orthology, IEA based on HBB (Hsa)
- Mapk1: implicated via orthology, IEA based on MAPK1 (Hsa)
- Ogg1: marker via orthology, IEA based on OGG1 (Hsa)
- Lpcat1: marker via orthology, IEA based on LPCAT1 (Hsa)
- Ephx1: implicated via orthology, IEA based on EPHX1 (Hsa)
- Apaf1: marker via orthology, IEA based on APAF1 (Hsa)
- Gsk3b: implicated, IDA PMID:23094836
- Cox10: implicated via orthology, IEA based on Cox10 (Mmu)
- Mtrr: implicated via orthology, IEA based on MTRR (Hsa)
- Sec22b: implicated via orthology, IEA based on sec-22 (Cel)
- Hdac6: implicated via orthology, IEA based on hda-6 (Cel)
- Egf: marker via orthology, IEA based on EGF (Hsa)
- Mapk9: implicated via orthology, IEA based on bsk (Dme)
- Mir1: marker via orthology, IEA based on MIR1-2 (Hsa)
- Vps41: implicated via orthology, IEA based on vps-41 (Cel)
- Ap1g2: implicated via orthology, IEA based on APL4 (Sce)
- Dlg1: marker, IEP PMID:15703272
- Vps13c: implicated via orthology, IEA based on VPS13 (Sce)
- Chchd2l3: implicated via orthology, IEA based on Chchd2 (Dme)
- Foxo4: implicated via orthology, IEA based on daf-16 (Cel), foxo (Dme)
- Akt2: implicated via orthology, IEA based on Akt (Dme)
- Tor1b: implicated via orthology, IEA based on tor-2 (Cel)
- Grn (granulin precursor): marker via orthology, IEA based on GRN (Hsa)
- Casp3: implicated via orthology, IEA based on CASP3 (Hsa)
- Hbbl1 (hemoglobin subunit beta like 1): marker via orthology, IEA based on HBB (Hsa)
- Gsto1: implicated via orthology, IEA based on GSTO1 (Hsa)
- Atp6v0a1: implicated via orthology, IEA based on Vha100-1 (Dme)
- Slc41a3: implicated via orthology, IEA based on CG33181 (Dme)
- Uchl3: implicated via orthology, IEA based on Uch (Dme), ubh-1 (Cel)
- Prkn: implicated, IDA PMID:28526446 | marker via orthology, IEA based on PRKN (Hsa) | implicated via orthology, IEA based on PRKN (Hsa), park (Dme), pdr-1 (Cel), prkn (Dre)
- Rtcb-ps1: implicated via orthology, IEA based on rtcb-1 (Cel)
- Cck: implicated via orthology, IEA based on CCK (Hsa)
- Atm: implicated via orthology, IEA based on ATM (Hsa)
- Afdn: marker via orthology, IEA based on AFDN (Hsa)
- Hspd1: marker, IEP PMID:23943523
- Pak6: implicated via orthology, IEA based on mbt (Dme)
- Akt3: implicated via orthology, IEA based on Akt (Dme)
- Ap1g1: implicated via orthology, IEA based on APL4 (Sce)
- Sstr1: implicated via orthology, IEA based on npr-24 (Cel)
- Slc40a1: implicated via orthology, IEA based on fpn-1.1 (Cel)
- Map2k3: implicated via orthology, IEA based on sek-1 (Cel)
- Pprc1: implicated via orthology, IEA based on srl (Dme)
- Uchl1: implicated via orthology, IEA based on Uch (Dme), ubh-1 (Cel); IEA based on UCHL1 (Hsa)
- Rrn3: implicated via orthology, IEA based on Rrn3 (Mmu)
- Snca: implicated via orthology, IEA based on SNCA (Hsa), Snca (Mmu) | implicated, IDA PMID:12122208 | marker via orthology, IEA based on SNCA (Hsa)
- Mir22: marker via orthology, IEA based on MIR22 (Hsa)
- Ngfr: marker via orthology, IEA based on NGFR (Hsa)
- Fbxo9: implicated via orthology, IEA based on CG5961 (Dme)
- Sstr3: implicated via orthology, IEA based on npr-24 (Cel)
- Nat2: implicated via orthology, IEA based on NAT2 (Hsa)
- Rhot2: implicated via orthology, IEA based on GEM1 (Sce), Miro (Dme)
- Agtr1b: marker via orthology, IEA based on AGTR1 (Hsa)
- Slc17a8 (solute carrier family 17 member 8): implicated via orthology, IEA based on VGlut1 (Dme)
- Atp13a4: implicated via orthology, IEA based on catp-6 (Cel)
- Gak: implicated via orthology, IEA based on aux (Dme)
- Adcy5: implicated via orthology, IEA based on Adcy5 (Mmu)
- Twnk: implicated via orthology, IEA based on Twnk (Mmu)
- Serpinf1: marker via orthology, IEA based on SERPINF1 (Hsa)
- Atg7: implicated via orthology, IEA based on Atg7 (Mmu)
- Ppargc1a: implicated via orthology, IEA based on PPARGC1A (Hsa); IEA based on Ppargc1a (Mmu), srl (Dme) | marker via orthology, IEA based on PPARGC1A (Hsa)
- Mir155 (microRNA 155): marker, IEP PMID:32326590
- Dnajc6: implicated via orthology, IEA based on DNAJC6 (Hsa), aux (Dme)
- Nr4a1: implicated, IMP PMID:29530712; IMP (Nr4a1<m1Mcwi>) PMID:29530712
- RT1-Db2: implicated via orthology, IEA based on HLA-DRB1 (Hsa)
- Mxd1: implicated via orthology, IEA based on mdl-1 (Cel)
- Sstr5: implicated via orthology, IEA based on npr-24 (Cel)
- mt-Nd1: marker via orthology, IEA based on MT-ND1 (Hsa)
- Yif1b: implicated via orthology, IEA based on yif-1 (Cel)
- Mir210: marker, IEP PMID:32326590
- Mapk12: implicated via orthology, IEA based on pmk-1 (Cel)
- Synj1: implicated via orthology, IEA based on SYNJ1 (Hsa), Synj (Dme)
- Htra2: implicated via orthology, IEA based on HTRA2 (Hsa), HtrA2 (Dme)
- Septin4 (septin 4): marker via orthology, IEA based on SEPTIN4 (Hsa)
- Bmp2k: implicated via orthology, IEA based on sel-5 (Cel)
- Mir29b1: marker via orthology, IEA based on MIR29B1 (Hsa)
- Ndufv2 (NADH:ubiquinone oxidoreductase core subunit V2): implicated via orthology, IEA based on NDUFV2 (Hsa)
- Mapt: implicated via orthology, IEA based on MAPT (Hsa)
- Oprm1: implicated via orthology, IEA based on npr-24 (Cel)
- Mir21: marker, IEP PMID:32326590
- Lrrk1: implicated via orthology, IEA based on Lrrk (Dme), lrk-1 (Cel)
- Hspa8-ps23: implicated via orthology, IEA based on HSPA8 (Hsa)
- Phactr2: implicated via orthology, IEA based on PHACTR2 (Hsa)
- Pgk2: implicated via orthology, IEA based on Pgk (Dme)
- Igf1r: implicated, IMP PMID:19703168 | marker via orthology, IEA based on IGF1R (Hsa) | implicated via orthology, IEA based on daf-2 (Cel)
- Npbwr1: implicated via orthology, IEA based on npr-24 (Cel)
- Ntsr1: marker via orthology, IEA based on NTSR1 (Hsa)
- Sncaip: implicated via orthology, IEA based on SNCAIP (Hsa)
- Gjc2: marker, IEP PMID:21561882
- Maob: marker, IEP PMID:17417741 | implicated via orthology, IEA based on MAOB (Hsa)
- Sod1 (superoxide dismutase 1): implicated via orthology, IEA based on SOD1 (Hsa)
- Nat3: implicated via orthology, IEA based on NAT2 (Hsa)
- Slc18a2: marker via orthology, IEA based on SLC18A2 (Hsa) | implicated via orthology, IEA based on SLC18A2 (Hsa) | marker, IEP PMID:21291984 | implicated, IMP PMID:16269145
- Glrx-ps16: implicated via orthology, IEA based on glrx-10 (Cel)
- Gdnf: marker via orthology, IEA based on GDNF (Hsa)
- Foxo3: implicated via orthology, IEA based on daf-16 (Cel), foxo (Dme)
- Septin14: implicated via orthology, IEA based on SEPTIN14 (Hsa)
- Prkaa1: implicated via orthology, IEA based on AMPKα (Dme)
- Mir34b: marker via orthology, IEA based on MIR34B (Hsa)
- Parp1: implicated via orthology, IEA based on PARP1 (Hsa)
- Nus1: implicated via orthology, IEA based on Tango14 (Dme)
- Sncg: marker via orthology, IEA based on SNCG (Hsa)
- Slc41a1: implicated via orthology, IEA based on CG33181 (Dme)
- Synj2: implicated via orthology, IEA based on Synj (Dme)
- Epo: implicated via orthology, IEA based on EPO (Hsa)
- Creb1: implicated via orthology, IEA based on CREB1 (Hsa)
- Hspa8: implicated via orthology, IEA based on HSPA8 (Hsa) | marker, IEP PMID:17241115
- Sncb: implicated via orthology, IEA based on SNCB (Hsa) | marker via orthology, IEA based on SNCB (Hsa)
- Crh: marker via orthology, IEA based on CRH (Hsa)
- Pdxk: implicated via orthology, IEA based on Pdxk (Dme)
- Htr1a: implicated, IMP PMID:20508280
- Ppp1r9b: marker, IEP PMID:18372251
- Il1b: implicated, IDA PMID:23159314 | implicated via orthology, IEA based on IL1B (Hsa)
- Pgk1l1: implicated via orthology, IEA based on Pgk (Dme)
- mt-Atp6: implicated via orthology, IEA based on MT-ATP6 (Hsa)
- En1: implicated via orthology, IEA based on EN1 (Hsa), En1 (Mmu)
- Casp9: implicated via orthology, IEA based on CASP9 (Hsa)
- Sstr2: implicated via orthology, IEA based on npr-24 (Cel)
- Sod2: implicated via orthology, IEA based on SOD2 (Sce)
- Lrrk2: marker via orthology, IEA based on LRRK2 (Hsa) | implicated via orthology, IEA based on LRRK2 (Hsa), lrrk2 (Dre); IEA based on LRRK2 (Hsa)
- Optn: marker, IEP PMID:27473339
- Sdha: marker via orthology, IEA based on SDHA (Hsa)
- Gipc1: implicated via orthology, IEA based on gipc-1 (Cel)
- Hnmt: implicated via orthology, IEA based on HNMT (Hsa)
- Agtr1a: marker via orthology, IEA based on AGTR1 (Hsa)
- Ddc: marker, IEP PMID:15935614 | implicated, IMP PMID:12703659 | implicated via orthology, IEA based on DDC (Hsa)
- Dbn1 (drebrin 1): marker, IEP PMID:23241013
- Erbb2: marker via orthology, IEA based on ERBB2 (Hsa)
- Drd5: marker via orthology, IEA based on DRD5 (Hsa)
- Chrnb3 (cholinergic receptor nicotinic beta 3 subunit): implicated via orthology, IEA based on CHRNB3 (Hsa)
- Fez1: marker, IEP PMID:23888906
- Eif4g2: implicated via orthology, IEA based on TIF4631 (Sce)
- Mapk13: implicated via orthology, IEA based on pmk-1 (Cel)
- Bok: implicated via orthology, IEA based on Buffy (Dme)
- Insrr: implicated via orthology, IEA based on daf-2 (Cel)
- Gigyf2: implicated via orthology, IEA based on GIGYF2 (Hsa)
- Glrx: implicated via orthology, IEA based on glrx-10 (Cel)
- Pdxkl1: implicated via orthology, IEA based on Pdxk (Dme)
- Tppp (tubulin polymerization promoting protein): implicated via orthology, IEA based on ringer (Dme)
- Abl1: marker, IEP PMID:24412932 | marker via orthology, IEA based on ABL1 (Hsa)
- Rab32: implicated via orthology, IEA based on RAB32 (Hsa)
- Mir106a: marker via orthology, IEA based on MIR106A (Hsa)
- Gsto2: implicated via orthology, IEA based on GSTO2 (Hsa)
- Esr2: implicated via orthology, IEA based on ESR2 (Hsa)
- Hipk1: implicated via orthology, IEA based on hpk-1 (Cel)
- Drd2: marker, IEP PMID:18289173 | implicated via orthology, IEA based on Drd2 (Mmu), dop-2 (Cel)
- Apoa1: marker via orthology, IEA based on APOA1 (Hsa)
- Pitx3: implicated via orthology, IEA based on Pitx3 (Mmu)
- Grk3: marker, IEP PMID:17996024
- Mxd4: implicated via orthology, IEA based on mdl-1 (Cel)
- Nat1: implicated via orthology, IEA based on NAT2 (Hsa)
- Vps11: implicated via orthology, IEA based on PEP5 (Sce)
- Calr: implicated via orthology, IEA based on crt-1 (Cel)
- Ppp2cal1 (protein phosphatase 2 catalytic subunit alpha like 1): marker via orthology, IEA based on PPP2CA (Hsa)
- Mxd3: implicated via orthology, IEA based on mdl-1 (Cel)
- Akt1: marker via orthology, IEA based on AKT1 (Hsa) | implicated via orthology, IEA based on AKT1 (Hsa), Akt (Dme)
- Drd1: implicated, IDA PMID:23041629 | marker, IEP PMID:16365282
- Ctsb: implicated via orthology, IEA based on CtsB (Dme)
- Ptch1: implicated via orthology, IEA based on ptc-1 (Cel)
- Bdnf: marker via orthology, IEA based on BDNF (Hsa)
- Atp6v0a4: implicated via orthology, IEA based on Vha100-1 (Dme)
- Gstt1: implicated via orthology, IEA based on GSTT1 (Hsa)
- Insr: implicated via orthology, IEA based on daf-2 (Cel)
- Tor3a: implicated via orthology, IEA based on tor-2 (Cel)
- Slc41a2: implicated via orthology, IEA based on CG33181 (Dme)
- Ppp2ca: marker via orthology, IEA based on PPP2CA (Hsa)
- Snx15: implicated via orthology, IEA based on Rps6kc1 (Dme)
- Vdac1: marker via orthology, IEA based on VDAC1 (Hsa)
- Spcs2: implicated via orthology, IEA based on spcs-2 (Cel)
- Dctn1: implicated via orthology, IEA based on dctn1a (Dre)
- Ptprn: implicated via orthology, IEA based on ida-1 (Cel)
- Axin2: implicated, IMP PMID:31078578
- Tfam: implicated via orthology, IEA based on TFAM (Hsa); IEA based on TFAM (Hsa), Tfam (Mmu)
- Hmgcr: implicated via orthology, IEA based on HMGCR (Hsa)
- Nsf: implicated via orthology, IEA based on comt (Dme)
- Grk6: implicated via orthology, IEA based on GRK6 (Hsa) | marker, IEP PMID:17996024
- Park7: implicated via orthology, IEA based on DJ-1α (Dme), PARK7 (Hsa), dj-1β (Dme), djr-1.1 (Cel), djr-1.; IEA based on PARK7 (Hsa) | implicated, IMP PMID:24157858; IMP (Park7<em1Sage>) PMID:24157858
- Pla2g6: implicated via orthology, IEA based on PLA2G6 (Hsa)
- Hmox1: implicated via orthology, IEA based on HMOX1 (Hsa)
- Lep: implicated, IDA PMID:17895242
- Rps6kl1: implicated via orthology, IEA based on Rps6kc1 (Dme)
- Mapk3: implicated via orthology, IEA based on MAPK3 (Hsa)
- Atg9b: implicated via orthology, IEA based on Atg9 (Dme)
- A2m: implicated via orthology, IEA based on A2M (Hsa)
- Grm5: marker, IEP PMID:33571554
- Apoe: marker via orthology, IEA based on APOE (Hsa)
- Pisd: implicated via orthology, IEA based on PSD1 (Sce)
- Ang: implicated via orthology, IEA based on ANG (Hsa)
- Minar2: implicated via orthology, IEA based on Minar2 (Mmu)
- Vps13a: implicated via orthology, IEA based on VPS13 (Sce)
- Klk6: implicated via orthology, IEA based on KLK6 (Hsa)
- Nqo2: implicated via orthology, IEA based on NQO2 (Hsa)
- Atp13a3: implicated via orthology, IEA based on catp-6 (Cel)
- Calr4: implicated via orthology, IEA based on crt-1 (Cel)
- Hspa9: marker via orthology, IEA based on HSPA9 (Hsa) | implicated via orthology, IEA based on HSPA9 (Hsa); IEA based on HSPA9 (Hsa), Hsc70-5 (Dme), SSC1 (Sce)
- App: implicated via orthology, IEA based on APP (Hsa)
- Mapk14: implicated via orthology, IEA based on pmk-1 (Cel)
- Manf: implicated via orthology, IEA based on manf-1 (Cel)
- Rab38: implicated via orthology, IEA based on Rab32 (Dme)
- Pik3c3: implicated via orthology, IEA based on VPS34 (Sce)
- Gopc: marker, IEP PMID:33571554 | implicated, IMP PMID:33571554
- Htt: implicated via orthology, IEA based on HTT (Hsa)
- Pgk1: implicated via orthology, IEA based on Pgk (Dme)
- Oprd1: implicated via orthology, IEA based on npr-24 (Cel)
- Aak1: implicated via orthology, IEA based on sel-5 (Cel)
- Fas: marker via orthology, IEA based on FAS (Hsa)
- Faslg: marker, IEP PMID:17959308 | marker via orthology, IEA based on FASLG (Hsa)
- Atp13a2: implicated via orthology, IEA based on ATP13A2 (Hsa), atp13a2 (Dre)
- Slc11a2: implicated via orthology, IEA based on SLC11A2 (Hsa)
- Ndufa13-ps1: marker via orthology, IEA based on NDUFA13 (Hsa)
- Polg: implicated via orthology, IEA based on POLG (Hsa)
- Adh7: implicated via orthology, IEA based on Adh7 (Mmu)
- Pak5: implicated via orthology, IEA based on mbt (Dme)
- Tcn2: implicated via orthology, IEA based on TCN2 (Hsa)
- Sh3gl2: implicated via orthology, IEA based on SH3GL2 (Hsa)
- Psmc1: implicated via orthology, IEA based on Rpt2 (Dme)
- Eif4g3: implicated via orthology, IEA based on TIF4631 (Sce)
- Calr3: implicated via orthology, IEA based on crt-1 (Cel)
- Gstm1 (glutathione S-transferase mu 1): implicated via orthology, IEA based on GSTM1 (Hsa)
- RT1-Da: implicated via orthology, IEA based on HLA-DRA (Hsa)
- Th: implicated via orthology, IEA based on TH (Hsa), cat-2 (Cel), ple (Dme) | implicated, IMP PMID:2573072 | marker, IEP PMID:21376343; IEP PMID:33571554 | marker via orthology, IEA based on TH (Hsa)
- Crp: marker via orthology, IEA based on CRP (Hsa)
- Srrm2: marker via orthology, IEA based on SRRM2 (Hsa)
- Nefl: marker via orthology, IEA based on NEFL (Hsa)
- Ang2: implicated via orthology, IEA based on ANG (Hsa)
- Tppp2: implicated via orthology, IEA based on ringer (Dme)
- Kcnn2: implicated via orthology, IEA based on Kcnn2 (Mmu)
- Atg9a: implicated via orthology, IEA based on Atg9 (Dme)
- Htra4: implicated via orthology, IEA based on HtrA2 (Dme)
- Dlg4: marker, IEP PMID:15703272
- Nox1 (NADPH oxidase 1): implicated, IMP PMID:23077033
- Nedd8: marker via orthology, IEA based on NEDD8 (Hsa)
- Mapk11: implicated via orthology, IEA based on pmk-1 (Cel)
- Spr-ps1: implicated via orthology, IEA based on Spr (Mmu)
- RT1-Db1: implicated via orthology, IEA based on HLA-DRB1 (Hsa)
- Mapk8: implicated via orthology, IEA based on bsk (Dme)
- Anxa5: marker via orthology, IEA based on ANXA5 (Hsa)
- Vip: marker via orthology, IEA based on VIP (Hsa)
- Ccn2: marker, IEP PMID:19463894
- Gpi (glucose-6-phosphate isomerase): implicated via orthology, IEA based on gpi-1 (Cel)
- Hspa4: marker, IEP PMID:22186119
- Tmem230: implicated via orthology, IEA based on TMEM230 (Hsa)
- Prlhr: implicated via orthology, IEA based on npr-4 (Cel)
- S100b: implicated via orthology, IEA based on S100B (Hsa)
- Spr: implicated via orthology, IEA based on Spr (Mmu)
- Foxo1: implicated via orthology, IEA based on daf-16 (Cel), foxo (Dme)
- Mir301a: marker via orthology, IEA based on MIR301A (Hsa)
- Oprk1: implicated via orthology, IEA based on npr-24 (Cel)
- Hsf1: marker, IEP PMID:24296154 | implicated, IDA PMID:24852355
- mt-Nd3: implicated via orthology, IEA based on MT-ND3 (Hsa) | implicated, IMP PMID:21484267
- Foxo6: implicated via orthology, IEA based on daf-16 (Cel), foxo (Dme)
- Pink1: implicated, IMP (Pink1<em1Sage>) PMID:24157858; IMP (Pink1<em1Sage>) PMID:25421206; IMP PMID:24157858; 1 more | implicated via orthology, IEA based on PINK1 (Hsa), Pink1 (Dme), pink-1 (Cel), pink1 (Dre)
- Hipk4: implicated via orthology, IEA based on hpk-1 (Cel)
- Tardbp: implicated via orthology, IEA based on TARDBP (Hsa)
- Dnajc13: implicated via orthology, IEA based on DNAJC13 (Hsa)
- Tor1a: implicated via orthology, IEA based on tor-2 (Cel)
- Drd3: implicated via orthology, IEA based on dop-2 (Cel) | marker via orthology, IEA based on DRD3 (Hsa)
- Sstr4: implicated via orthology, IEA based on npr-24 (Cel)
- Yif1a: implicated via orthology, IEA based on yif-1 (Cel)
- Hsc70-ps1: implicated via orthology, IEA based on HSPA8 (Hsa)
- Tcirg1: implicated via orthology, IEA based on Vha100-1 (Dme)
- Hipk3: implicated via orthology, IEA based on hpk-1 (Cel)
- Hbb-bt (hemoglobin, beta adult t chain): marker via orthology, IEA based on HBB (Hsa)
- Cdnf (cerebral dopamine neurotrophic factor): implicated via orthology, IEA based on manf-1 (Cel)
- Gipc2: implicated via orthology, IEA based on gipc-1 (Cel)
- Egfr: marker via orthology, IEA based on EGFR (Hsa)
- Atp13a5: implicated via orthology, IEA based on catp-6 (Cel)
- Mir19b1: marker via orthology, IEA based on MIR19B1 (Hsa)
- mt-Nd4: implicated via orthology, IEA based on MT-ND4 (Hsa)
- Mchr1: implicated via orthology, IEA based on npr-24 (Cel)
- Scamp5: implicated via orthology, IEA based on scamp5a (Dre)
- Ptch2: implicated via orthology, IEA based on ptc-1 (Cel)
- B2m (beta-2 microglobulin): marker via orthology, IEA based on B2M (Hsa)
- Tppp3: implicated via orthology, IEA based on ringer (Dme)
- Eif2ak2: implicated via orthology, IEA based on EIF2AK2 (Hsa)
- Nr4a2: implicated via orthology, IEA based on NR4A2 (Hsa), Nr4a2 (Mmu)
- Slc17a6: implicated via orthology, IEA based on VGlut1 (Dme)
- Ache: marker via orthology, IEA based on ACHE (Hsa)
- Dbh: marker via orthology, IEA based on DBH (Hsa) | implicated via orthology, IEA based on DBH (Hsa)
- Rps6kc1: implicated via orthology, IEA based on Rps6kc1 (Dme)
- Arpc3: implicated, IDA PMID:20713051

Further genes annotated to more specific terms (23):
Tbp, Fcho1, Atxn3, Mfn1, Mtfp1, Trpm7, Chchd2, Mfn2, Psap, Fcho2, Ptpa, Faah, Slc6a3, Atxn2, Adh1c, Slc6a2, Zfp746, Eif4g1, Psen1, Uqcrc1, Pmpcb, Sgip1, Psen2

Identifier: DOID:14330
Synonyms: idiopathic Parkinson's disease; idiopathic Parkinson disease; Lewy Body Parkinson's Disease; Lewy Body Parkinson Disease; Paralysis Agitans; Parkinson disease
Parent terms: is a synucleinopathy; is a Parkinsonism
Child terms with annotated genes: late onset Parkinson's disease (24); early-onset Parkinson's disease (24); dopamine transporter deficiency syndrome (3); mitochondrial Parkinson's disease (2); amyotrophic lateral sclerosis-parkinsonism/dementia complex 1 (1)
